Huntington's Disease_CNS - Brain - Striatum (MMHCC)_GSE9375
Homo sapiens, Harmonizome dataset GEO Signatures of Differentially Expressed Genes for Diseases

Study: GSE9375
Link: http://www.ncbi.nlm.nih.gov/geo/query/acc.cgi?acc=GSE9375
Set type: disease perturbation
Association: gene-disease associations by differential expression of gene following disease perturbation
Measurement: gene expression by microarray

Increased expression (300):
LPIN2, TMEM62, CASP2, SARS2, LIG1, RPS6KB2, POLE3, NEK2, SNX27, MINDY1, CXCL2, IRF2BP1, SLC38A5, PDCD6IP, FXN, PLEKHA1, CELSR2, SCG3, TNPO1, SAR1B, MTTP, IL2RG, CSRP3, SLC25A3, OTUD7B,
KLF17, PRODH2, FERMT3, KIF22, SLC67A1, TMPRSS2, ST8SIA1, IHH, TM4SF5, IFI16, UCP3, ARG2, LY75, PDK1, PARN, TTC14, SFT2D1, LMOD2, PCTP, ITGB5, OR6A2, TAP1, CAD, UEVLD, CDC25C,
CD36, MAOA, CTR9, OAS1, PIM2, NEO1, CLPX, P2RX1, LGALS2, PRRX2, LIFR, HMX1, BDKRB2, TARBP2, MYB, GGPS1, NAA80, SH3BGRL3, IL18R1, DRD4, USP1, HBG2, ADGRE1, GATA6, OCA2,
SLC27A1, GLYR1, SLC44A4, PPP6R3, H19, AREG, FASTKD4, ZNF322, ALAD, SIX2, TULP3, SEC11C, PRPS2, KRTAP13-2, BKGD, CENPE, S100A5, PDCD7, ANGPT1, GATAD2A, RHOG, STK24, LIN7C, STBD1, KLC4,
UTS2R, GDF9, COL6A1, PLIN1, UHMK1, BLNK, PCDHA13, HAS3, CAB39L, KLRC1, PDLIM1, SLC4A7, IRAG2, PLA2G1B, WSB1, SVIL, DDAH2, NUP62, DPEP1, SELENOV, B3GALT4, F9, IL2, AKAP7, P4HA2,
HAUS8, ASGR1, NCKAP1L, CD151, S100A4, RBPJ, CNIH4, ZNRF2, CASP8, CTDP1, GNB4, VAMP7, CLEC4D, H2AC21, FOXA2, EXOSC5, AURKB, NRK, WDR81, SLC30A3, MAD2L1BP, RPP30, ANTKMT, EYA4, ALDH1A1,
RAD51, PIP, IFT46, BOLA3, RPS17, BCL2L13, ITPKB, RPAP3, TGFBR1, ANXA1, SNRNP27, UTP18, CPD, PCDHA10, EEF1B2, PATJ, EYA3, COX6A2, PAH, NEUROD1, RFC5, SYT2, SACK1H, QSOX1, CASC3,
UBE2F, ARHGAP12, LFNG, LEPR, ITGA4, CBFA2T2, RRAD, PEX11B, SUGP2, RXYLT1, NR1H4, MTMR1, HK2, COG5, PADI2, FLNB, FTO, IL1RN, MRPL38, FES, PLA2G10, FPR2, ZP2, CTSC, HTR4,
TM7SF3, TM9SF3, TNFSF11, AFP, PTCH1, CYP24A1, MTREX, ABCC9, GNL3, PDLIM7, LEPROT, TUT7, PAM, AP1S2, TRAM1, UGT2B28, PCDH7, LTA, FBLN1, IMMT, GTF3A, ARNT, FBXO6, MYPOP, EN2,
RP9, PSMD2, NTF3, STAR, MDM4, PROX1, IVD, PF4, MATN2, PHKG1, CHMP4C, IL12B, FCGR1A, AGAP2, PCSK5, SLC7A2, MARK3, ACOX1, MARVELD1, SAA2-SAA4, ANGPTL2, NPNT, WEE1, CCR8, PSMC4,
HMGB4, MARK1, BCHE, MAT2B, ASF1B, SIX4, NCK1, NT5DC3, SPATA6, FRYL, VDAC2, RIOK3, MFAP4, ZFP30, RBM38, ATOH7, TAPBP, IFRD2, PEBP1, CIZ1, RAB33B, SLC25A36, EIF2AK4, NUDCD2, CCNT1,
ERLIN1, F12, ADAM9, HDAC7, RGS11, TMPO, PTCRA, CHRNB1, HSF4, BCAR1, EPCAM, TUBGCP3, SNX9, TRIAP1, APRT, CDH1, VDAC1, CDKN1A, TFCP2, PCSK7, LAMB1, DDX47, ART1, DYNC1I1, NDP

Decreased expression (300):
DCPS, AHI1, TK2, DTX2, RTKN, BRCA2, HNRNPC, TUBB4B, PGLYRP1, CUL1, GYG1, MRPS16, NIP7, CLMB, UBN1, PIGX, TMEM250, STX8, MAP2K2, SLC23A1, LYL1, CST3, MRPL40, HSPD1, HLA-G,
TNS2, MRPL21, ACVRL1, MAL, TMEM50B, RUFY1, HK1, NFE2L2, RIOK1, COX6B1, KRTCAP2, SLC25A25, UTP3, PPIL2, NDUFB7, UBE2W, JAK2, MAU2, PBX2, USP21, DUS1L, TSPAN31, SLC16A7, STARD3, MYL9,
DPCD, MIGA2, EPX, FGF17, TM2D2, EIF5B, FBXW4, TPP2, ARFIP2, CSF1R, FABP6, SPHK2, PTK7, NOP2, FHL1, PTEN, TPD52L2, GLDC, SSBP1, KLC1, NKIRAS1, TMTC2, RGL1, HMGB2, UBE2T,
APOD, NDRG2, CTSW, OSBPL5, PBRM1, NUCB1, ABCG1, ACTR10, EXOC7, MUC5AC, RABGGTB, PQBP1, CHMP7, APOA4, SS18L2, TBX3, FXR2, MYH9, PTGIS, PTPRZ1, PRIM2, PIK3C3, ARPC5L, GM2A, CYBA,
WNK2, GREM2, HSD17B10, POLR2H, GAS7, MAG, SLC3A1, NKAIN1, PLPBP, REL, NASP, CCR5, ATOH1, MYO1D, GCH1, IFIT2, B3GALNT2, MOS, VPS25, PDK4, PTP4A1, IREB2, TIMCC, STAT3, C8orf33,
GML, NAV2, S100A3, MTF1, TLE3, KYAT3, MAP3K4, PPM1G, EFNB1, ATXN7L3B, DNAJC15, UTP14A, PRPF31, AHR, RAB3B, PSMC5, GGCX, SRXN1, CHORDC1, RPA1, GGA1, DHRS7, RBM6, BRK1, TIMM13,
SPR, PIGQ, SRA1, AOX1, FRZB, CD82, PNLIPRP2, B3GALT6, UTP20, HAS1, HADH, DAG1, SLC2A8, NSG1, TSPAN6, EEF1A1, NOPCHAP1, HOXD3, FECH, HAL, APOE, STK11IP, HIBADH, NCBP2, MDN1,
ENDOG, GDF5, HABP2, H3C3, ARL14EP, SELENBP1, EIF4EBP2, VWF, HS1BP3, RRN3, S100B, PYGO2, PSMC3IP, ACSF3, CLEC4E, NR1H3, LLPH, ACTA1, FMOD, WNT4, EXOSC4, ATG7, SOX17, PSMD5, PIGS,
MSH2, ZFP57, HAX1, SMARCA5, COX5A, RELB, HPCAL4, ART5, H3C12, APOB, AIFM1, USO1, LGALS9B, NOTCH4, LIMCH1, URM1, PHTF1, DSP, DNAJC11, SEMA7A, KIAA2013, ZFHX3, PREP, EFHD1, MRPL28,
KDM5A, ABCF2, PTPN22, FBXO15, HMGCR, AMBP, KCNK3, N4BP1, MPEG1, CYP2S1, PLA2G5, HSPA4, UBFD1, MYG1, LTB, H1-2, LMO1, FAAP20, COQ4, RAF1, TP53I13, MRFAP1, SLC39A8, PDE4DIP, IDH2,
SNTA1, FGF1, MR1, CIT, NPM1, RHOA, UBE2Z, GALNT1, KRT25, ORMDL2, UBR7, FCRLA, SOX1, NCF2, KIF23, MKLN1, CRCP, CARD19, FXYD5, IDH3A, AKTIP, COX16, ATP6V0A2, IQGAP1, ODC1,
SLC10A2, CSF2RA, RFC2, THOC7, PID1, ENTPD4, CAMSAP1, NUP107, P4HB, MPHOSPH10, ACOT13, MKI67, PCGF2, INVS, EMC8, TCTA, CSTF2T, MEPCE, NPTX2, PTTG1, TBL1X, BUB1, CNR2, SF3A1, FRMD5
